Gene set: regulation of developmental pigmentation (GO:0048070)
Species: Danio rerio
Database: FishEnrichr library GO Biological Process GeneRIF Predicted zscore
Set type: genes predicted for the term from their co-expression with genes already linked to it

Genes (85):
- selenon (selenoprotein N)
- fbn3 (fibrillin 3)
- and2 (actinodin2)
- dlx3b (distal-less homeobox 3b)
- pmela (premelanosome protein a)
- gpc4 (glypican 4)
- fgfr2 (fibroblast growth factor receptor 2)
- carm1 (coactivator associated arginine methyltransferase 1)
- akt2 (AKT serine/threonine kinase 2)
- col18a1a (collagen type XVIII alpha 1 chain a)
- lama1 (laminin subunit alpha 1)
- meis3 (myeloid ecotropic viral integration site 3)
- atr (ATR checkpoint kinase)
- frem1b (Fras1 related extracellular matrix 1b)
- alcamb (activated leukocyte cell adhesion molecule b)
- ackr3b (atypical chemokine receptor 3b)
- itga8 (integrin subunit alpha 8)
- ephb4b (eph receptor B4b)
- gja4 (gap junction protein alpha 4)
- vangl2 (VANGL planar cell polarity protein 2)
- ajuba (ajuba LIM protein)
- otx2b (orthodenticle homeobox 2b)
- smarca4a (SWI/SNF related BAF chromatin remodeling complex subunit ATPase 4a)
- col4a6 (collagen, type IV, alpha 6)
- six3b (SIX homeobox 3b)
- gli2a (GLI family zinc finger 2a)
- zbtb16a (zinc finger and BTB domain containing 16a)
- notch3 (notch receptor 3)
- hes1 (hes family bHLH transcription factor 1)
- iars1 (isoleucyl-tRNA synthetase 1)
- boc (BOC cell adhesion associated, oncogene regulated)
- top2b (DNA topoisomerase II beta)
- gdf6a (growth differentiation factor 6a)
- slc6a9 (solute carrier family 6 member 9)
- atp6v0ca (ATPase H+ transporting V0 subunit ca)
- foxd3 (forkhead box D3)
- cdh2 (cadherin 2, type 1, N-cadherin (neuronal))
- sox10 (SRY-box transcription factor 10)
- paics (phosphoribosylaminoimidazole carboxylase, phosphoribosylaminoimidazole succinocarboxamide synthetase)
- rab11a (RAB11a, member RAS oncogene family)
- sox2 (SRY-box transcription factor 2)
- zeb1b (zinc finger E-box binding homeobox 1b)
- wnt5b (wingless-type MMTV integration site family, member 5b)
- gbx2 (gastrulation brain homeobox 2)
- pcdh18b (protocadherin 18b)
- gli2b (GLI family zinc finger 2b)
- myo1b (myosin IB)
- hoxd4a (homeobox D4a)
- naca (nascent polypeptide associated complex subunit alpha)
- pdgfra (platelet-derived growth factor receptor, alpha polypeptide)
- gsk3ba (glycogen synthase kinase 3 beta, genome duplicate a)
- inppl1a (inositol polyphosphate phosphatase like 1a)
- sox9a (SRY-box transcription factor 9a)
- mmp15b (matrix metallopeptidase 15b)
- isl2a (ISL LIM homeobox 2a)
- epha4a (eph receptor A4a)
- slc24a5 (solute carrier family 24 member 5)
- fezf2 (FEZ family zinc finger 2)
- lamb1a (laminin subunit beta 1a)
- slc45a2 (solute carrier family 45 member 2)
- hmcn2 (hemicentin 2)
- yap1 (Yes1 associated transcriptional regulator)
- igf2bp1 (insulin like growth factor 2 mRNA binding protein 1)
- smo (smoothened, frizzled class receptor)
- ybx1 (Y box binding protein 1)
- eif3ha (eukaryotic translation initiation factor 3, subunit H, a)
- jam3b (junctional adhesion molecule 3b)
- fzd2 (frizzled class receptor 2)
- tfap2c (transcription factor AP-2 gamma (activating enhancer binding protein 2 gamma))
- col4a5 (collagen type IV alpha 5 chain)
- nr2f1a (nuclear receptor subfamily 2, group F, member 1a)
- col2a1b (collagen, type II, alpha 1b)
- pes1 (pescadillo ribosomal biogenesis factor 1)
- cdon (cell adhesion associated, oncogene regulated)
- ewsr1a (EWS RNA binding protein 1a)
- cad (carbamoyl-phosphate synthetase 2, aspartate transcarbamylase, and dihydroorotase)
- tfap2a (transcription factor AP-2 alpha)
- rpl5a (ribosomal protein L5a)
- crabp2a (cellular retinoic acid binding protein 2, a)
- plod1a (procollagen-lysine, 2-oxoglutarate 5-dioxygenase 1a)
- cct2 (chaperonin containing TCP1, subunit 2 (beta))
- fzd7a (frizzled class receptor 7a)
- dld (deltaD)
- hars (histidyl-tRNA synthetase)
- bace2 (beta-secretase 2)
